Gene list: Human papillomavirus 100 E7 protein (gene: E7)
Species: Homo sapiens
Database: Enrichr library Virus-Host PPI P-HIPSTer 2020
Set type: human proteins that interact, or are predicted to interact, with a virus or viral protein
Resource: http://phipster.org/

Genes (59):
ARHGEF4 B2M BICC1 BRCA1 CD8A CELF4 CSNK2A1 DPPA5 EGFR ELAVL1 EZR FN1 GRB2 GSTP1 HNRNPK HNRNPR IGF2BP1 IGF2BP2 IGF2BP3 ITGA4 KHSRP MSN OOEP PCBP1 PCBP2
PFAS RAD23B RB1 RBL1 RBL2 RPS20 SFN SMAD3 SQSTM1 SRC SREK1 STAT1 STAT3 SUMO1 SUMO2 TARS1 TP53 TRIM28 TXN UBC UBD UNG VARS1 VCAM1 YWHAB
YWHAE YWHAG YWHAH YWHAQ YWHAZ ZNF182 ZNF619 ZNF788P ZNF883
